abnormal embryonic erythropoiesis
Mus musculus, Mouse Genome Informatics, Mammalian Phenotype annotations of single-gene genotypes

anomaly in the development of primarily large, nucleated erythroblasts occurring in blood islands in the yolk sac, generally occurs from E7-E11 in the mouse and through 10 weeks in humans

Identifier: MP:0004229
Synonyms: abnormal embryonic erythrocyte development; abnormal primitive erythropoiesis
Parent terms: is a abnormal embryonic hematopoiesis; is a abnormal embryonic erythrocyte morphology

Genes whose perturbation gives this phenotype (30):
- Adar (adenosine deaminase, RNA-specific): Adar<tm2Knk>/Adar<+> PMID:11099415
- Alas2 (aminolevulinic acid synthase 2, erythroid): Alas2<tm1Mym>/Y PMID:10562540
- Arid3a (AT-rich interaction domain 3A): Arid3a<tm1Pwt>/Arid3a<tm1Pwt> PMID:21199920
- Brd1 (bromodomain containing 1): Brd1<tm1Hko>/Brd1<tm1Hko> PMID:21753189
- Cdx1 (caudal type homeobox 1): Cdx1<tm1Pgr>/Cdx1<tm1Pgr> PMID:18511567
- Cdx4 (caudal type homeobox 4): Cdx4<tm1.1Gqda>/Y PMID:18511567; Cdx4<tm1.1Gqda>/Cdx4<tm1.1Gqda> PMID:18511567
- Ddrgk1 (DDRGK domain containing 1): Ddrgk1<tm1b(EUCOMM)Hmgu>/Ddrgk1<tm1b(EUCOMM)Hmgu> PMID:26544067
- Ebp (EBP cholestenol delta-isomerase): Ebp<Td-ho>/Y PMID:10987663
- Elp1 (elongator complex protein 1): Elp1<Gt(BGB184)Byg>/Elp1<Gt(BGB184)Byg> PMID:19015235
- Erg (ETS transcription factor): Erg<mld2>/Erg<mld2> PMID:18500345
- Etv2 (ets variant 2): Etv2<tm1Dlim>/Etv2<tm1Dlim> PMID:18462699
- Fen1 (flap structure specific endonuclease 1): Fen1<tm1Bhsh>/Fen1<tm1Bhsh> PMID:17283043
- Gata1 (GATA binding protein 1): Gata1<tm1Mym>/Y PMID:9139715
- Gfi1b (growth factor independent 1B): Gfi1b<tm1Sho>/Gfi1b<tm1Sho> PMID:11825872
- Irf2bp2 (interferon regulatory factor 2 binding protein 2): Irf2bp2<Gt(IST11591C1)Tigm>/Irf2bp2<Gt(IST11591C1)Tigm> PMID:26593974
- Jak2 (Janus kinase 2): Jak2<tm2.1Kpf>/Jak2<tm2.1Kpf> PMID:24169825
- Ldb1 (LIM domain binding 1): Ldb1<tm1.1Gsv>/Ldb1<tm1.1Gsv> PMID:23390196
- Med24 (mediator complex subunit 24): Med24<tm1Rgr>/Med24<tm1Rgr> PMID:12093747
- Myb (Myb proto-oncogene, transcription factor): Myb<boo>/Myb<boo> PMID:20610815
- Myc (Myc proto-oncogene, bHLH transcription factor): Myc<tm1Jlc>/Myc<tm1Jlc> PMID:12368264
- Pofut2 (protein O-fucosyltransferase 2): Pofut2<Gt(RST434)Byg>/Pofut2<Gt(RST434)Byg> PMID:20637190
- Rcor1 (REST corepressor 1): Rcor1<tm2.2Gman>/Rcor1<tm2.2Gman> PMID:24652990
- Rnh1 (ribonuclease/angiogenin inhibitor 1): Rnh1<tm1Rall>/Rnh1<tm1Rall> PMID:29408805
- Rpl38 (ribosomal protein L38): Rpl38<Ts>/Rpl38<+> PMID:465735
- Socs3 (suppressor of cytokine signaling 3): Socs3<tm1Jni>/Socs3<tm1Jni> PMID:10490101
- Tal1 (T cell acute lymphocytic leukemia 1): Tal1<tm1Por>/Tal1<tm1Por> PMID:18550854
- Tfrc (transferrin receptor): Tfrc<tm1Nca>/Tfrc<tm1Nca> PMID:10192390
- Tgfb1 (transforming growth factor, beta 1): Tgfb1<tm1N>/Tgfb1<tm1N> PMID:7600998
- Zfp36l1 (zinc finger protein 36, C3H type-like 1): Zfp36l1<tm1Seb>/Zfp36l1<tm1Seb> PMID:17013884
- Zfpm1 (zinc finger protein, multitype 1): Zfpm1<tm1Sho>/Zfpm1<tm1Sho> PMID:9553047; Zfpm1<tm2Sho>/Zfpm1<tm2Sho> PMID:9553047
